Organism: Xenopus tropicalis
Source: Alliance of Genome Resources disease annotations
Evidence codes: IEA electronic annotation

Associated genes (1):
- gpx1 (glutathione peroxidase 1): implicated via orthology, IEA based on GPX1 (Hsa)

Disease: hairy cell leukemia
A chronic lymphocytic leukemia that is characterized by over production of B cells (lymphocytes) by the bone marrow where the B cells appear hairy under a microscope.
Identifier: DOID:285
Synonyms: hairy cell leukemias; Leukemic Reticuloendothelioses; leukemic reticuloendotheliosis
Parent terms: is a chronic lymphocytic leukemia
